Gene list: body wall muscle cell(WBbt:0006804)
Species: Caenorhabditis elegans
Database: WormEnrichr library Anatomic Associations WormBase 2018
Set type: genes associated with an anatomical structure

Genes (23):
- miro-1 (Mitochondrial Rho GTPase 1)
- cwn-1 (Protein Wnt-1)
- egl-18 (Putative transcription factor egl-18)
- let-381 (Forkhead box protein F)
- pal-1 (Homeobox protein pal-1)
- unc-130 (Forkhead box protein unc-130)
- lin-12 (lin-12/Notch intracellular domain)
- pha-4 (Defective pharyngeal development protein 4)
- pes-1 (Forkhead box protein pes-1)
- sem-2 (Transcription factor sem-2)
- hlh-8 (Twist-related protein)
- ten-1 (EGF-like domain-containing protein;Teneurin-1;Tox-GHH domain-containing protein)
- pha-1 (F-box domain-containing protein;FTH domain-containing protein)
- elt-6 (Transcription factor elt-6)
- set-18 (Histone-lysine N-methyltransferase set-18)
- mak-1 (MAP kinase-activated protein kinase mak-1)
- prmt-1 (Protein arginine N-methyltransferase 1)
- fozi-1 (Formin-homology and zinc finger domains protein 1)
- fkh-2 (Forkhead box protein fkh-2)
- frpr-4 (G-protein coupled receptors family 1 profile domain-containing protein)
- hlh-1 (Myoblast determination protein 1 homolog)
- egl-20 (Protein Wnt)
- efn-2 (Ephrin RBD domain-containing protein)
